Phenotype: absent portal vein segment
Species: Mus musculus
Database: Mouse Genome Informatics, Mammalian Phenotype annotations of single-gene genotypes
Description: absence of part but not all of the portal vein
Identifier: MP:0013988
Parent terms: is a abnormal hepatic portal vein morphology

Genes whose perturbation gives this phenotype (1):
- Psph (phosphoserine phosphatase): Psph<tm1a(EUCOMM)Hmgu>/Psph<tm1a(EUCOMM)Hmgu>
